# Cell-extracellular matrix interactions

Organism: Homo sapiens
Source: miEAA, miRPathDB Reactome mature

microRNAs (3):
hsa-miR-5693, hsa-miR-1-3p, hsa-miR-221-3p
